EDDM3A (Homo sapiens): relations recorded in curated interaction databases

EDDM3A interacts with ADAM17 (BioGRID) [PMID 33961781]; ADGRV1 (BioGRID) [PMID 33961781]; ARMT1 (BioGRID) [PMID 33961781]; ARSB (BioGRID) [PMID 33961781]; B4GALT5 (BioGRID) [PMID 33961781]; B4GALT6 (BioGRID) [PMID 33961781]; BMP4 (BioGRID) [PMID 33961781]; BTNL9 (IntAct/BioGRID) [PMID 32296183]; CACNA2D1 (BioGRID) [PMID 33961781]; CACNA2D2 (BioGRID) [PMID 33961781]; CD109 (BioGRID) [PMID 33961781]; CEMIP2 (BioGRID) [PMID 33961781]; CERCAM (BioGRID) [PMID 33961781]; CMC1 (BioGRID) [PMID 33961781]; CNTNAP3 (BioGRID) [PMID 33961781]; COL14A1 (BioGRID) [PMID 33961781]; CTSF (BioGRID) [PMID 33961781]; DSC2 (BioGRID) [PMID 33961781]; ECE1 (BioGRID) [PMID 33961781]; FBLN1 (BioGRID) [PMID 33961781]; GALNT6 (BioGRID) [PMID 33961781]; HS3ST1 (BioGRID) [PMID 33961781]; HSPA13 (BioGRID) [PMID 33961781]; ITGA8 (BioGRID) [PMID 33961781]; NLGN1 (BioGRID) [PMID 33961781].
EDDM3A interacts with PLXNA2 (BioGRID) [PMID 33961781]; PLXNA3 (BioGRID) [PMID 33961781]; SCARB1 (BioGRID) [PMID 33961781]; SIAE (BioGRID) [PMID 33961781]; SUSD1 (BioGRID) [PMID 33961781]; TCTN1 (BioGRID) [PMID 33961781]; TEX101 (IntAct/BioGRID) [PMID 30097533]; TMEM59 (BioGRID) [PMID 33961781]; VGF (BioGRID) [PMID 33961781].